M.vlap
Caenorhabditis elegans, Alliance of Genome Resources curated wild-type expression

Post-embryonic cell of pedigree M.vlap.

Identifier: WBbt:0007181
Parent terms: is a post-embryonic cell; is a VLL muscle; is a body wall muscle cell from M lineage

Genes expressed here (3):
- fozi-1 (Formin-homology and zinc finger domains protein 1): (Nematoda Life Stage, immunohistochemistry) PMID:17138663
- hlh-8 (Twist-related protein): (Nematoda Life Stage, in situ reporter) PMID:9716413; (Nematoda Life Stage, immunohistochemistry) PMID:9716413
- unc-130 (Forkhead box protein unc-130): (Nematoda Life Stage, in situ reporter) PMID:29155044; (Nematoda Life Stage, expression assay) PMID:29155044
